# inflammatory response

Organism: Danio rerio
Source: ZFIN single-gene phenotypes, by affected structure or process
Aspect: biological process

The immediate defensive reaction (by vertebrate tissue) to infection or injury caused by chemical or physical agents. The process is characterized by local vasodilation, extravasation of plasma into intercellular spaces and accumulation of white blood cells and macrophages.

Genes whose perturbation gives this phenotype (32):
- unm_t31303: (quality) unm_t31303<t31303> (TU) ZDB-PUB-060606-1
- unm_t31311: (quality) unm_t31311<t31311> (TU) ZDB-PUB-060606-1
- unm_t31312: (quality) unm_t31312<t31312> (TU) ZDB-PUB-060606-1
- unm_t31387: (quality) unm_t31387<t31387> (TU) ZDB-PUB-060606-1
- unm_t31421: (quality) unm_t31421<t31421> (TU) ZDB-PUB-060606-1
- unm_t31390: (quality) unm_t31390<t31390> (TU) ZDB-PUB-060606-1
- unm_t31504: (quality) unm_t31504<t31504> (TU) ZDB-PUB-060606-1
- unm_t31301: (quality) unm_t31301<t31301> (TU) ZDB-PUB-060606-1
- unm_t31242: (quality) unm_t31242<t31242> (TU) ZDB-PUB-060606-1
- unm_t31422: (quality) unm_t31422<t31422> (TU) ZDB-PUB-060606-1
- atp5if1a (ATP synthase inhibitory factor subunit 1a): (increased process quality) atp5if1a<tq209/tq209> ZDB-PUB-180606-3
- sirt1 (sirtuin 1): (increased process quality) sirt1<yu28/yu28> (AB) ZDB-PUB-190808-4
- clint1a (clathrin interactor 1a): (increased occurrence) clint1a<hi1520Tg/hi1520Tg> (AB) ZDB-PUB-090706-18
- unm_t31214: (quality) unm_t31214<t31214> (TU) ZDB-PUB-060606-1
- unm_t31216: (quality) unm_t31216<t31216> (TU) ZDB-PUB-060606-1
- unm_t31453: (quality) unm_t31453<t31453> (TU) ZDB-PUB-060606-1
- ptpn6 (protein tyrosine phosphatase non-receptor type 6): (increased process quality) WT + MO1-ptpn6 ZDB-PUB-130131-13
- unm_t31213: (quality) unm_t31213<t31213> (TU) ZDB-PUB-060606-1
- unm_t31423: (quality) unm_t31423<t31423> (TU) ZDB-PUB-060606-1
- unm_t31310: (quality) unm_t31310<t31310> (TU) ZDB-PUB-060606-1
- unm_t31215: (quality) unm_t31215<t31215> (TU) ZDB-PUB-060606-1
- unm_t31352: (quality) unm_t31352<t31352> (TU) ZDB-PUB-060606-1
- unm_t31505: (quality) unm_t31505<t31505> (TU) ZDB-PUB-060606-1
- unm_t31392: (quality) unm_t31392<t31392> (TU) ZDB-PUB-060606-1
- selenoh (selenoprotein H): (increased occurrence) selenoh<hi2737Tg/hi2737Tg> ZDB-PUB-160903-3
- unm_t31386: (quality) unm_t31386<t31386> (TU) ZDB-PUB-060606-1
- unm_t31389: (quality) unm_t31389<t31389> (TU) ZDB-PUB-060606-1
- prst: (quality) prst<t31391> (TU) ZDB-PUB-060606-1
- unm_t31503: (quality) unm_t31503<t31503> (TU) ZDB-PUB-060606-1
- nlrc3l (NLR family, CARD domain containing 3-like): (increased process quality) nlrc3l<st73/st73>; nz117Tg ZDB-PUB-140130-1; (increased process quality) nlrc3l<st73/st73> ZDB-PUB-140130-1
- unm_t31302: (quality) unm_t31302<t31302> (TU) ZDB-PUB-060606-1
- unm_t31388: (quality) unm_t31388<t31388> (TU) ZDB-PUB-060606-1

Further genes annotated to more specific terms (17):
cftr, gba1, mir142a, mmp9, pink1, rag1, unm_t30791, unm_t30846, unm_t30900, unm_t31017, unm_t31018, unm_t31019, unm_t31090, unm_t31164, unm_t31474, unm_t31476, unm_t31477

Identifier: GO:0006954
Parent terms: is a defense response
Child terms with annotated genes: leukocyte activation involved in inflammatory response (2); inflammatory response to antigenic stimulus (1); leukocyte migration involved in inflammatory response (1); production of molecular mediator involved in inflammatory response (2); chronic inflammatory response (1); neuroinflammatory response (13)
